# Atg12 proteins (ATG12)

Organism: Drosophila melanogaster
Source: FlyBase gene groups

Members (1):
- Atg12 (Autophagy-related 12)

Identifier: FBgg0001758
Parent terms: subgroup of Ubiquitin-like proteins (UBL)
